Set: dyslexia
Species: Homo sapiens
Database: Harmonizome dataset DISEASES Text-mining Gene-Disease Association Evidence Scores
Set type: disease
Association: gene-disease associations from automated text-mining of biomedical literature
Measurement: association by text-mining

Genes (146):
DNAAF4, KIAA0319, DCDC2, ROBO1, MRPL19, GCFC2, KIAA0319L, TDP2, ZNF280D, DOCK4, DIP2A, ARL17B, ARL17A, SLITRK2, ELP1, FMR1NB, KAAG1, SLC47A2, ACOT13, ATP2C2, DCDC1, CNTNAP2, FOXP2, PLA2G4B, FMR1-AS1,
CMIP, NTAN1, LRRC37A3, LRRC37A, CNTNAP5, NEGR1, PAPOLG, NODAL, DCX, SEMA4F, NEUROD6, TMOD2, DGKI, CXXC5, KANSL1, GTF2I, DRD4, LRRTM1, TCF12, TMOD3, MYO18B, PCSK6, PLCB2, DRD5, ACADS,
TMOD4, SLC2A3, MYO5B, ADGRL3, NEDD4L, A1CF, ARFGEF2, PDE7B, TK2, GNPTG, MC5R, MED12, DLX1, IMMP2L, NAGPA, DYM, NCOA2, PXDN, MSI2, RAP2A, OTX1, AUTS2, PRMT2, ROBO2, IMPACT,
SLC6A3, SEMA3C, NDE1, ASIC2, HTR1F, CDH4, BHLHE41, TIMELESS, DRD3, GNPTAB, BHLHE40, ABCA2, FTCD, COA8, KIF3A, ZNF804A, PCDH11X, ST13, SLC17A5, SPTBN1, METTL13, MRPL58, LSR, ADD2, DCLK1,
PCNT, NRP2, MYRF, AP1M2, AMFR, NRGN, UBIAD1, ADRA2A, GRIN2B, ASPM, AP2M1, EFEMP1, EEA1, GABARAP, MCPH1, BCL11A, PHB2, LPP, S100B, DSC3, ALDH5A1, ENPEP, FLNA, GABBR1, TCF4,
EPM2A, SORL1, SNRPN, GK, PROX1, CALB2, RTN4R, DRD2, RRM2, FMR1, CTTN, RHCE, ID2, MOG, CYP19A1, TCN2, SPTB, INA, NF1, KAT5, AFF2
